Relations of Homo sapiens HSPB3 in MSigDB transcription factor motif sets, through Pathway Commons

HSPB3 has its expression controlled by JUN; MAFG; MECOM; MEF2A; NF1; NFE2L1; REPIN1; TBP; TCF3.